abnormal granulocyte differentiation
Mus musculus, Mouse Genome Informatics, Mammalian Phenotype annotations of single-gene genotypes

atypical production of or inability to produce leukocytes that have abundant granules in the cytoplasm, including basophils, neutrophils, and eosinophils

Identifier: MP:0008111
Synonyms: abnormal granulopoiesis
Parent terms: is a abnormal myelopoiesis; is a abnormal granulocyte morphology; is a abnormal cell differentiation
Child terms with annotated genes: abnormal neutrophil differentiation (9); abnormal eosinophil differentiation (2); abnormal mast cell differentiation (9)

Genes whose perturbation gives this phenotype (21):
- Il17ra (interleukin 17 receptor A): Il17ra<tm1Koll>/Il17ra<tm1Koll> PMID:11514607
- Plscr1 (phospholipid scramblase 1): Plscr1<tm1Lex>/Plscr1<tm1Lex> PMID:12010804
- Npm1 (nucleophosmin 1): Npm1<tm1Hft>/Npm1<+> PMID:23226219
- Nras (Nras proto-oncogene, GTPase): Nras<tm1.1Emfu>/Nras<tm1.1Emfu> PMID:22876308
- Plek2 (pleckstrin 2): Plek2<tm1Pji>/Plek2<tm1Pji> PMID:29202466
- Inpp5d (inositol polyphosphate-5-phosphatase D): Inpp5d<tm1Rkh>/Inpp5d<tm1Rkh> PMID:9620849
- Sh2b3 (SH2B adaptor protein 3): Sh2b3<tm1Paw>/Sh2b3<tm1Paw> PMID:12070287
- Lbr (lamin B receptor): Lbr<Gt(XE569)Byg>/Lbr<Gt(XE569)Byg> PMID:18621876
- Cebpe (CCAAT/enhancer binding protein epsilon): Cebpe<tm1Kgx>/Cebpe<tm1Kgx> PMID:9371821
- Cxcr2 (C-X-C motif chemokine receptor 2): Cxcr2<tm1Mwm>/Cxcr2<tm1Mwm> PMID:8036519
- Ikzf1 (IKAROS family zinc finger 1): Ikzf1<plstc>/Ikzf1<plstc> PMID:12871645
- Plcd1 (phospholipase C, delta 1): Plcd1<tm1Tta>/Plcd1<tm1Tta> PMID:22805570
- Rac2 (Rac family small GTPase 2): Rac2<tm1Mddw>/Rac2<tm1Mddw> PMID:10072071
- Sin3b (transcriptional regulator, SIN3B (yeast)): Sin3b<tm1.2Rdp>/Sin3b<tm1.2Rdp> PMID:18332431
- Gfi1 (growth factor independent 1 transcription repressor): Gfi1<tm1Tmo>/Gfi1<tm1Tmo> PMID:11810106
- Nfkbia (nuclear factor of kappa light polypeptide gene enhancer in B cells inhibitor, alpha): Nfkbia<tm1Bal>/Nfkbia<tm1Bal> PMID:7590249
- Il10rb (interleukin 10 receptor, beta): Il10rb<tm1Agt>/Il10rb<tm1Agt> PMID:9463407
- Kmt2e (lysine (K)-specific methyltransferase 2E): Kmt2e<tm1Apa>/Kmt2e<tm1Apa> PMID:18854576
- Ptprc (protein tyrosine phosphatase receptor type C): Ptprc<tm1Weis>/Ptprc<tm1Weis> PMID:11163182
- Senp1 (SUMO1/sentrin specific peptidase 1): Senp1<tm1.1Wami>/Senp1<tm1.1Wami> PMID:20457756
- Gt(ROSA)26Sor (gene trap ROSA 26, Philippe Soriano): Gt(ROSA)26Sor<tm2(H1/tetO-RNAi:Kdm1a)Arte>/Gt(ROSA)26Sor<+> PMID:22699452

Further genes annotated to more specific terms (15):
- Csf3r (colony stimulating factor 3 receptor)
- Gab2 (growth factor receptor bound protein 2-associated protein 2)
- Git2 (GIT ArfGAP 2)
- Il3 (interleukin 3)
- Mcemp1 (mast cell expressed membrane protein 1)
- Mecom (MDS1 and EVI1 complex locus)
- Mir223 (microRNA 223)
- Ndst2 (N-deacetylase/N-sulfotransferase (heparan glucosaminyl) 2)
- Pla2g3 (phospholipase A2, group III)
- Pla2g4a (phospholipase A2, group IVA (cytosolic, calcium-dependent))
- Siglecf (sialic acid binding Ig-like lectin F)
- Spi1 (Spi-1 proto-oncogene)
- Stat5a (signal transducer and activator of transcription 5A)
- Tpsab1 (tryptase alpha/beta 1)
- Tpsb2 (tryptase beta 2)
